Organism: Rattus norvegicus
Source: Gene Ontology annotations
Aspect: molecular function
Evidence codes: IBA biological aspect of ancestor; IDA direct assay; IEA electronic annotation; ISO sequence orthology; ISS sequence or structural similarity

Genes annotated directly (1):
- Tat (tyrosine aminotransferase): enables, IDA PMID:12717026; IEA; ISS; IBA; 1 more

GO term: L-tyrosine:2-oxoglutarate transaminase activity
Catalysis of the reaction: L-tyrosine + 2-oxoglutarate = 3-(4-hydroxyphenyl)pyruvate + L-glutamate.
Identifier: GO:0004838
Synonyms: L-tyrosine-2-oxoglutarate transaminase activity; L-tyrosine:2-oxoglutarate aminotransferase activity
Parent terms: is a aromatic-amino-acid:2-oxoglutarate transaminase activity
